microRNA set: Epithelial cell signaling in Helicobacter pylori infection
Species: Homo sapiens
Database: miEAA, miRPathDB KEGG mature

microRNAs (25):
- hsa-let-7a-5p
- hsa-let-7g-5p
- hsa-miR-1-3p
- hsa-miR-125a-5p
- hsa-miR-133b
- hsa-miR-139-5p
- hsa-miR-145-5p
- hsa-miR-146a-5p
- hsa-miR-155-5p
- hsa-miR-194-5p
- hsa-miR-200b-3p
- hsa-miR-200c-3p
- hsa-miR-203a-3p
- hsa-miR-221-3p
- hsa-miR-224-5p
- hsa-miR-3134
- hsa-miR-33b-5p
- hsa-miR-34a-5p
- hsa-miR-34c-5p
- hsa-miR-425-3p
- hsa-miR-429
- hsa-miR-451a
- hsa-miR-4720-3p
- hsa-miR-574-3p
- hsa-miR-98-5p
